Set: arsnic exposure
Species: Homo sapiens
Database: Harmonizome dataset GAD Gene-Disease Associations
Description: disease cluster belonging to disease group pharmacogenomic (Genetic Association Database)
Set type: disease
Association: gene-disease associations curated from genetic association studies
Measurement: genetic association by data aggregation from genome-wide association and other genetic association studies

Genes (18):
- SOD2 (superoxide dismutase 2)
- GSTA1 (glutathione S-transferase alpha 1)
- GPX1 (glutathione peroxidase 1)
- GLRX (glutaredoxin)
- AS3MT (arsenite methyltransferase)
- GSTP1 (glutathione S-transferase pi 1)
- GGT1 (gamma-glutamyltransferase 1)
- DNMT1 (DNA methyltransferase 1)
- CAT (catalase)
- GCLM (glutamate-cysteine ligase modifier subunit)
- TXNRD2 (thioredoxin reductase 2)
- TXNRD1 (thioredoxin reductase 1)
- PRDX2 (peroxiredoxin 2)
- DNMT3B (DNA methyltransferase 3 beta)
- GSTT1 (glutathione S-transferase theta 1)
- APEX1 (apurinic/apyrimidinic endodeoxyribonuclease 1)
- GSR (glutathione-disulfide reductase)
- GSTM1 (glutathione S-transferase mu 1)
